# FOXA2 pathway

Organism: Homo sapiens
Source: Harmonizome dataset WikiPathways Pathways 2024
Set type: pathway
Association: protein-pathway associations from curated pathways
Measurement: association by literature curation

Genes (21):
- ABCC2 (ATP binding cassette subfamily C member 2)
- ABCC3 (ATP binding cassette subfamily C member 3)
- ABCC4 (ATP binding cassette subfamily C member 4 (PEL blood group))
- ACACA (acetyl-CoA carboxylase alpha)
- APOB (apolipoprotein B)
- FASN (fatty acid synthase)
- FOXA1 (forkhead box A1)
- FOXA2 (forkhead box A2)
- FOXO1 (forkhead box O1)
- GSTA1 (glutathione S-transferase alpha 1)
- GSTA2 (glutathione S-transferase alpha 2)
- GSTM2 (glutathione S-transferase mu 2)
- INS (insulin)
- IRS1 (insulin receptor substrate 1)
- IRS2 (insulin receptor substrate 2)
- MLXIPL (MLX interacting protein like)
- MTTP (microsomal triglyceride transfer protein)
- PPARGC1B (PPARG coactivator 1 beta)
- SLC27A5 (solute carrier family 27 member 5)
- SLCO1B1 (solute carrier organic anion transporter family member 1B1)
- SREBF1 (sterol regulatory element binding transcription factor 1)

Link: https://www.wikipathways.org/pathways/WP5066.html
